Organism: Homo sapiens
Source: Enrichr library Jensen TISSUES (part 2 of 2)
Set type: genes or proteins expressed in a tissue or cell type
Resource: http://tissues.jensenlab.org/

Genes, continued:
MPV17L2 MPZ MRAS MRC2 MRFAP1 MRFAP1L1 MROH2B MRPL11 MRPL12 MRPL14 MRPL18 MRPL20 MRPL23 MRPL24 MRPL28 MRPL3 MRPL33 MRPL40 MRPL41 MRPL45 MRPL47 MRPL48 MRPL50 MRPL52 MRPL53
MRPL57 MRPL9 MRPS10 MRPS11 MRPS18B MRPS23 MRPS25 MRPS26 MRPS27 MRPS33 MRPS34 MRPS5 MSANTD3-TMEFF1 MSH5 MSL1 MSMO1 MSN MSRB1 MSRB2 MT-ND6 MT1M MT3 MT4 MTA1 MTARC1
MTCH1 MTCH2 MTDH MTHFS MTIF3 MTMR6 MTPN MTREX MTRFR MTSS1 MTSS2 MTURN MTUS1 MUC19 MUC3A MUS81 MVP MXI1 MXRA7 MXRA8 MYBL2 MYBPC1 MYC MYCBP2 MYCBPAP
MYD88 MYDGF MYG1 MYH10 MYH14 MYH7B MYH9 MYL10 MYL12A MYL12B MYL6 MYL6B MYL9 MYLK MYO10 MYO18A MYO18B MYO1F MYO7B MYO9A MYO9B MYRF N4BP2L2 NAA10 NAA20
NAA50 NAA60 NAALADL2 NAB2 NACC1 NACC2 NADK2 NAE1 NAGK NAMPT NAMPTP1 NANS NAP1L1 NAP1L4 NAPA NAPRT NARF NARS1 NASP NAT10 NAT16 NAT9 NAXD NBEA NBEAL1
NBL1 NBR1 NCAM1 NCAPD3 NCAPG2 NCBP2 NCF2 NCK2 NCKAP1 NCKIPSD NCLN NCOA1 NCOA4 NCOA7 NCOR2 NCSTN NDE1 NDEL1 NDFIP1 NDRG1 NDRG2 NDRG3 NDST1 NDUFA1 NDUFA10
NDUFA11 NDUFA12 NDUFA13 NDUFA2 NDUFA9 NDUFAB1 NDUFAF3 NDUFAF5 NDUFB1 NDUFB10 NDUFB11 NDUFB2 NDUFB3 NDUFB4 NDUFB5 NDUFB6 NDUFB7 NDUFB8 NDUFB9 NDUFC1 NDUFC2 NDUFS2 NDUFS3 NDUFS4 NDUFS5
NDUFS6 NDUFS8 NDUFV1 NDUFV2 NEBL NECAB1 NECAB3 NECTIN2 NEDD1 NEDD8 NEIL1 NEK1 NEK7 NEK9 NES NET1 NFAM1 NFASC NFATC4 NFE2L1 NFE2L2 NFIB NFIC NFIL3 NFKBIA
NFU1 NGFR NGRN NHERF1 NHP2 NIBAN1 NID1 NIFK NINL NIPAL1 NIPSNAP1 NISCH NIT1 NKAIN4 NKAP NKIRAS2 NKTR NLGN1 NLRP1 NLRX1 NMB NME1-NME2 NME4 NME7 NNAT
NNMT NOAZFP NOB1 NOL11 NOL3 NOL4L NOL6 NOL7 NOL9 NOLC1 NOM1 NOMO1 NONO NOP10 NOP2 NOP53 NOP56 NOSIP NOTCH2 NOTCH2NLA NOTCH3 NOTCH4 NPB NPC2 NPDC1
NPEPL1 NPEPPS NPHP3 NPLOC4 NPM1 NPPA NPR1 NPRL2 NR1H3 NR2C2 NR2F1 NR2F2 NR3C1 NR4A2 NRBP2 NRDC NREP NRIP2 NRK NRN1 NRSN2 NSA2 NSRP1 NT5C NT5C1B
NT5C2 NT5C3B NTAN1 NTRK2 NUBP2 NUBPL NUCB1 NUCB2 NUCKS1 NUCLEOLIN NUDCD1 NUDT1 NUDT12 NUDT3 NUDT4 NUDT9 NUF2 NUMBL NUP210L NUP43 NUP50 NUP93 NUPR1 NUTF2 NUTM2F
NXF1 NXN NXPE1 NXPH3 NYAP2 OAS3 OAT OAZ1 OCA2 OCIAD1 OCSTAMP ODC1 OFD1 OGA OGFOD1 OGFR OGN OGT OLA1 OLFML2B OPALIN OPTN OR10G7 OR52K1 OR5T3
ORAI3 OS9 OSBP OSBPL1A OSBPL8 OTUD4 OTUD6B OVOL3 OXA1L OXCT1 OXR1 P4HA1 P4HB P4HTM PA2G4 PABPC4 PABPN1 PACS1 PACS2 PACSIN2 PADI2 PAFAH1B1 PAGE3 PAIP2B PAK4
PALLD PALM PALM2AKAP2 PALMD PAM PAM16 PAMR1 PAN3 PANK2 PAPOLA PAPSS1 PAQR4 PAQR6 PARK7 PARL PARP1 PARP10 PARP4 PARP8 PARVA PATJ PAXBP1 PBXIP1 PCBP1 PCBP2
PCBP4 PCDH10 PCDH11X PCDH12 PCDH9 PCDHGC4 PCF11 PCM1 PCMT1 PCMTD2 PCNA PCNP PDAP1 PDCD10 PDCD4 PDCD6IP PDCL2 PDCL3 PDE12 PDGFA PDGFC PDGFRA PDGFRB PDHB PDIA3
PDIA4 PDIA5 PDIA6 PDLIM1 PDLIM2 PDXDC1 PDXK PDZD2 PDZD4 PDZD9 PDZRN3 PEA15 PEBP1 PEF1 PELI1 PELP1 PEPD PER1 PER3 PFDN2 PFDN5 PFDN6 PFKFB3 PFKL PFKM
PFKP PFN1 PFN2 PGAM1 PGAM4 PGAP2 PGBD2 PGK1 PGLS PGM2 PGRMC1 PGRMC2 PHACTR1 PHB1 PHB2 PHC1 PHF1 PHF10 PHF11 PHF20 PHF6 PHKB PHLDA1 PHLDA3 PHLDB1
PHLDB2 PHPT1 PHYHIP PI4KA PI4KB PIANP PIAS1 PICALM PIEZO1 PIGK PIGO PIGP PIGT PIH1D1 PIK3C2A PIK3R1 PIKFYVE PILRB PIN4 PINK1 PIP PIP4K2A PIP4K2B PIP4K2C PITHD1
PITPNA PITPNB PITPNM1 PIWIL4 PJA1 PJA2 PJVK PKD2 PKHD1L1 PKIA PKIG PKM PKP4 PLA2G2C PLAAT3 PLAAT4 PLAT PLAUR PLBD1 PLCD1 PLCD3 PLCXD1 PLD2 PLD3 PLD5
PLEC PLEK2 PLEKHA4 PLEKHA7 PLEKHB1 PLEKHB2 PLEKHG5 PLEKHG6 PLEKHH2 PLEKHJ1 PLEKHM2 PLEKHO2 PLIN3 PLLP PLOD1 PLOD3 PLP1 PLP2 PLPBP PLPP1 PLPP3 PLPP7 PLPPR2 PLS3 PLSCR3
PLSCR4 PLTP PLXNB2 PLXND1 PMP2 PMP22 PMPCB PNISR PNKD PNKP PNMA1 PNN PNPLA6 PNPO PNPT1 PNRC1 PNRC2 POC1B POFUT3 POGK POGZ POLD1 POLDIP3 POLE3 POLG
POLR1D POLR2A POLR2B POLR2F POLR2G POLR2H POLR2J POLR2K POLR2L POLR3H POM121C POMP PON2 POTEF POU6F2 PP2D1 PPA1 PPA2 PPCS PPHLN1 PPIB PPIG PPIH PPIL3 PPIL4
PPM1F PPM1G PPM1K PPME1 PPP1CB PPP1CC PPP1R11 PPP1R14A PPP1R15A PPP1R1B PPP1R3B PPP1R7 PPP2CA PPP2CB PPP2R1A PPP2R2C PPP2R5A PPP2R5B PPP2R5D PPP3CB PPP4R1 PPP4R3A PPP6C PPP6R1 PPP6R3
PPT1 PPT2 PRADC1 PRAF2 PRAM1 PRCP PRDM11 PRDM15 PRDM4 PRDX1 PRDX2 PRDX3 PRDX4 PRDX5 PRDX6 PRELID1 PRELP PREPL PRICKLE1 PRICKLE2 PRICKLE4 PRKACA PRKACB PRKAG1 PRKAR1A
PRKAR2A PRKCA PRKCI PRKCSH PRKG1 PRKX PRMT1 PRMT2 PRMT9 PRNP PRODH PROS1 PROSER2 PRPF19 PRPF3 PRPF38A PRPF40A PRPF6 PRPF8 PRPSAP1 PRR12 PRR13 PRR14 PRR7 PRRC2B
PRRC2C PRRT3 PRRX2 PRSS23 PRSS48 PRSS54 PRTFDC1 PRUNE1 PRUNE2 PRX PRXL2B PSAP PSENEN PSIP1 PSMA1 PSMA2 PSMA3 PSMA4 PSMA5 PSMA6 PSMB1 PSMB2 PSMB3 PSMB4 PSMB5
PSMB6 PSMB7 PSMC1 PSMC2 PSMC3 PSMC4 PSMC5 PSMC6 PSMD1 PSMD10 PSMD13 PSMD14 PSMD2 PSMD3 PSMD4 PSMD6 PSMD7 PSMD8 PSMD9 PSME1 PSME2 PSMF1 PSMG2 PSRC1 PSTK
PTCH1 PTCHD3 PTDSS1 PTGES3 PTGR1 PTK2 PTOV1 PTP4A1 PTP4A2 PTPN11 PTPN12 PTPN13 PTPN18 PTPN6 PTPRA PTPRU PTRH2 PTRHD1 PTS PTTG1IP PUF60 PUM1 PUM2 PURA PUS7
PXDC1 PYCR1 PYCR2 PYGO1 PYGO2 PYM1 QARS QDPR QKI QNG1 QRICH1 QSOX1 R3HCC1 R3HDM2 R3HDM4 RAB10 RAB11A RAB11FIP5 RAB13 RAB14 RAB1A RAB1B RAB20 RAB23 RAB2A
RAB2B RAB31 RAB3GAP1 RAB3GAP2 RAB3IL1 RAB40B RAB4BP RAB5C RAB6A RAB6C RAB7A RAB8A RAB9A RABAC1 RABGAP1 RABL3 RABL6 RAC1 RACK1 RAD21 RAD23A RAD23B RAD52 RAD9A RAI14
RALB RALBP1 RALGDS RALY RAMP1 RAN RANBP1 RANBP9 RANGAP1 RAP1A RAP1B RAP1GDS1 RAP2A RAPGEF2 RAPGEF3 RAPGEF5 RARRES2 RARS2 RASA1 RASAL3 RASEF RASSF2 RBBP7 RBBP8NL RBFOX2
RBIS RBM10 RBM14 RBM17 RBM22 RBM23 RBM25 RBM26 RBM39 RBM42 RBM5 RBM6 RBM8A RBMS1 RBMS3 RBMX2 RBMXL3 RBP1 RBPJ RCAN1 RCBTB1 RCHY1 RCN1 RCN2 RCOR2
RCSD1 RDH11 RDX REC114 REEP3 REEP4 REEP5 REG3G RELA RELN REM1 REPIN1 RER1 RERE RERG RETREG1 RETREG2 RETREG3 RETSAT REV1 REX1BD REXO2 RFTN1 RFTN2 RFX5
RGCC RGL1 RGS1 RGS18 RGS2 RGS22 RGS5 RGS6 RHD RHEB RHNO1 RHOA RHOB RHOBTB3 RHOC RHOQ RHOT1 RIBC1 RICTOR RIGI RIMBP2 RIMS1 RING1 RIOX2 RIPOR1
RIPOR3 RMC1 RMDN2 RMDN3 RNASE1 RNASEH2C RNASEK-C17orf49 RND3 RNF10 RNF103 RNF11 RNF114 RNF115 RNF13 RNF130 RNF135 RNF167 RNF187 RNF31 RNF4 RNF44 RNF5 RNF7 RNH1 RNPEP
RNPEPL1 RNPS1 RO60 ROCK1 ROGDI ROMO1 RPA1 RPA3 RPAIN RPF2 RPL10 RPL10A RPL11 RPL14 RPL15 RPL17-C18orf32 RPL18 RPL18A RPL19 RPL21 RPL22 RPL23 RPL24 RPL26L1 RPL27
RPL27A RPL28 RPL30 RPL32 RPL34 RPL35 RPL35A RPL36A RPL36AL RPL37 RPL37A RPL38 RPL39 RPL4 RPL41 RPL5 RPL6 RPL8 RPL9 RPLP0 RPLP1 RPLP2 RPN1 RPN2 RPP30
RPRD2 RPS10 RPS11 RPS13 RPS14 RPS15 RPS15A RPS16 RPS17 RPS18 RPS19 RPS19BP1 RPS20 RPS21 RPS23 RPS24 RPS25 RPS26 RPS27A RPS27L RPS28 RPS29 RPS3 RPS3A RPS4X
RPS4Y1 RPS5 RPS6 RPS6KA1 RPS6KA2 RPS7 RPS8 RPS9 RPUSD3 RRAGA RRAGC RRAS RRBP1 RRP1 RRS1 RSAD1 RSF1 RSL24D1 RSPH1 RSPH10B RSPH10B2 RSPH4A RSPH6A RSPO2 RSRC2
RSRP1 RTBDN RTCB RTKN RTL6 RTN3 RTN4 RTRAF RUFY1 RUFY3 RUSC1 RUSC2 RWDD1 RXRA RYBP RYK S100A1 S100A10 S100A11 S100A13 S100A4 S100A5 S100B SACK1A SACK1B
SACM1L SAFB SAFB2 SALL2 SAMD10 SAMD11 SAMD9 SAMHD1 SAMM50 SANBR SAP18 SAP30BP SAPCD1 SAR1A SARAF SARNP SARS1 SART1 SASH1 SASH3 SAT1 SATB1 SATL1 SBF2 SBNO1
SBNO2 SBSPON SC5D SCAF1 SCAF11 SCAMP2 SCAMP3 SCAND3 SCAP SCCPDH SCD SCD5 SCFD1 SCGB1C1 SCLT1 SCN10A SCN1B SCN3B SCNM1 SCNN1A SCOC SCP2 SCPEP1 SCRG1 SCRN1
SCRN3 SCYL1 SCYL2 SDC4 SDCBP SDF4 SDHAF1 SDHAF4 SDHB SDHC SDHD SDR39U1 SEC11A SEC11C SEC13 SEC14L1 SEC14L5 SEC16B SEC24B SEC24C SEC31A SEC61B SEC61G SEC62 SEC63
SECISBP2L SEL1L SELENOF SELENOK SELENOS SELENOT SELENOW SEMA3F SEMA3G SEMA4A SEMA4B SEMA4C SEMA4D SEMA5A SEMA6A SEPTIN10 SEPTIN11 SEPTIN2 SEPTIN4 SEPTIN7 SEPTIN9 SERBP1 SERF1A SERF1B SERHL2
SERINC1 SERINC3 SERINC5 SERP1 SERP2 SERPINA3 SERPINB12 SERPINB6 SERPINE2 SERPINF1 SERPING1 SERPINH1 SERPINI1 SERTAD1 SESN1 SET SETD3 SETD5 SETD7 SETD9 SETDB1 SF1 SF3A1 SF3A3 SF3B1
SF3B2 SF3B3 SF3B5 SF3B6 SFPQ SFRP2 SFRP4 SFRP5 SFSWAP SFT2D1 SFXN3 SFXN5 SGCB SGCE SGIP1 SGK1 SGSM2 SGSM3 SH2B2 SH2B3 SH3BGRL SH3BGRL3 SH3BP5 SH3GL1 SH3GLB1
SH3KBP1 SH3RF2 SH3YL1 SHANK2 SHARPIN SHC1 SHISA3 SHISA4 SHISA5 SHKBP1 SHLD2 SHOC2 SHTN1 SIDT2 SIK1 SINHCAF SIPA1L1 SIPA1L2 SIRT2 SIRT3 SKA2 SKA3 SKAP2 SKIC3 SKIC8
SKP1 SLAMF7 SLC10A7 SLC11A2 SLC12A7 SLC13A3 SLC15A4 SLC17A8 SLC1A3 SLC1A5 SLC20A1 SLC22A9 SLC24A4 SLC25A1 SLC25A18 SLC25A20 SLC25A22 SLC25A3 SLC25A36 SLC25A4 SLC25A47 SLC25A5 SLC25A51 SLC25A6 SLC26A7
SLC26A9 SLC27A6 SLC28A1 SLC29A3 SLC2A1 SLC2A14 SLC2A3 SLC30A8 SLC30A9 SLC35A2 SLC35E2A SLC35E2B SLC37A3 SLC38A10 SLC38A11 SLC38A2 SLC39A1 SLC39A11 SLC39A13 SLC39A4 SLC39A6 SLC3A2 SLC40A1 SLC43A3 SLC44A3
SLC48A1 SLC49A4 SLC4A1 SLC50A1 SLC5A3 SLC66A2 SLC6A17 SLC6A8 SLC71A2 SLC7A1 SLC7A5 SLC7A8 SLC8B1 SLC9A7 SLCO4C1 SLCO6A1 SLF1 SLF2 SLIRP SLIT1 SLIT2 SLPI SLTM SMAD2 SMAP2
SMARCA5 SMARCC2 SMARCD1 SMARCE1 SMDT1 SMG5 SMIM29 SMOX SMPD4 SMS SMTN SMTNL2 SNAPC5 SNAPIN SNCA SND1 SNF8 SNHG32 SNN SNRK SNRNP200 SNRNP25 SNRNP27 SNRNP48 SNRNP70
SNRPA SNRPA1 SNRPB SNRPB2 SNRPC SNRPD1 SNRPD2 SNRPD3 SNRPF SNRPG SNTA1 SNU13 SNW1 SNX1 SNX17 SNX22 SNX25 SNX27 SNX32 SNX5 SOCS3 SOD1 SOD2 SON SORBS1
SORBS3 SORD SORL1 SOWAHC SOX10 SOX9 SP3 SP8 SPAG17 SPAG7 SPAG9 SPANXD SPARC SPARCL1 SPATA16 SPATA18 SPATA20 SPATA31G1 SPATA9 SPATS2L SPCS1 SPCS2 SPDYA SPEN SPG11
SPG21 SPG7 SPINT2 SPMIP4 SPMIP5 SPNS1 SPON2 SPOP SPP1 SPPL2A SPRED1 SPRY1 SPRY2 SPRYD3 SPTAN1 SPTBN1 SPTBN4 SPTLC1 SPTLC3 SQSTM1 SREBF2 SREK1 SRFBP1 SRGN SRI
SRL SRM SRP14 SRP19 SRP68 SRP72 SRP9 SRPK2 SRPK3 SRPRA SRPX SRRM1 SRRM2 SRRT SRSF1 SRSF11 SRSF2 SRSF3 SRSF4 SRSF5 SRSF6 SRSF9 SS18L2 SSB SSBP1
SSBP2 SSH1 SSPN SSR1 SSR2 SSR4 SSRP1 SSU72 ST13 ST6GAL1 ST6GALNAC2 ST8SIA6 STAB2 STAG2 STAMBP STARD3NL STARD7 STAT1 STAT3 STAT5B STAU1 STEAP3 STEEP1 STIP1 STK26
STK32B STK40 STMN1 STOM STOX1 STRA13 STRAP STX10 STX12 STX19 STX8 STXBP1 SUB1 SUCLA2 SUCLG1 SUCO SUDS3 SUGCT SUGP2 SUGT1 SULT1C3 SULT4A1 SUMF2 SUMO1 SUMO3
SUMO4 SUN1 SUN2 SUPT16H SUPT5H SUPV3L1 SURF1 SUSD6 SUZ12 SV2A SYCN SYCP3 SYF2 SYN1 SYNE2 SYNGR1 SYNPO SYPL1 SYT11 SYT13 SYT14 SYT4 SYVN1 SZRD1 TAB2
TACC1 TAF11 TAF15 TAF1D TAF6 TAF7 TAF9 TAFA4 TAFA5 TAGLN TALDO1 TAMALIN TANK TAOK1 TAP1 TAPBP TARDBP TARS1 TARS3 TASOR TATDN1 TATDN2 TAX1BP1 TBC1D10A TBC1D14
TBC1D17 TBC1D2 TBC1D22B TBC1D4 TBC1D5 TBC1D8 TBC1D8B TBC1D9B TBCA TBCB TBK1 TBKBP1 TBL1XR1 TCEA1 TCEAL1 TCEAL3 TCEAL4 TCEAL9 TCEANC2 TCF25 TCF4 TCF7L1 TCP1 TCTN3 TDRD9
TECPR1 TECR TECRL TEDC1 TENT4A TENT5A TEPSIN TERF1 TERF2 TERF2IP TERT TET2 TET3 TEX2 TEX261 TEX35 TF TFAP4 TFDP2 TFE3 TFEB TFF1 TFPT TFRC TGFBI
TGFBR2 TGFBR3 TGIF1 TGM7 TGOLN2 THAP4 THBS2 THNSL2 THOC2 THOC7 THSD7A THY1 TIAL1 TIAM1 TICAM2 TIGD4 TIGD5 TIGD7 TIMM13 TIMM17B TIMM21 TIMM22 TIMM8B TIMM9 TIMMDC1
TIMP1 TIMP2 TIMP3 TINF2 TIPE3 TIRAP TJP1 TJP2 TK1 TKT TLCD3B TLE1 TLE2 TLE5 TLK1 TLK2 TLN1 TM2D3 TM4SF1 TM4SF4 TM6SF2 TM9SF2 TM9SF3 TM9SF4 TMA7
TMBIM6 TMC6 TMCO1 TMED1 TMED10 TMED2 TMED9 TMEM109 TMEM117 TMEM123 TMEM126B TMEM128 TMEM130 TMEM134 TMEM140 TMEM147 TMEM14A TMEM14B TMEM150A TMEM163 TMEM165 TMEM176A TMEM176B TMEM18 TMEM184B
TMEM196 TMEM203 TMEM214 TMEM222 TMEM230 TMEM243 TMEM248 TMEM25 TMEM254 TMEM263 TMEM43 TMEM44 TMEM47 TMEM50B TMEM53 TMEM59 TMEM59L TMEM63B TMEM68 TMEM70 TMEM87A TMEM92 TMEM97 TMEM98 TMEM9B
TMIE TMPRSS11A TMPRSS15 TMSB10 TMSB4X TMSB4Y TMT1A TMTC1 TMTC3 TMUB1 TMX2 TMX3 TMX4 TNFRSF10B TNFRSF21 TNIP2 TNKS TNKS2 TNPO1 TNPO2 TNPO3 TNRC6A TNRC6B TNS1 TNS2
TNS3 TOB1 TOB2 TOLLIP TOMM20 TOMM40 TOMM7 TOMM70 TOP1 TOR1AIP2 TOR3A TPD52L2 TPI1 TPM1 TPM2 TPM4 TPMT TPP1 TPR TPRN TPT1 TRA2B TRAF4 TRAK2 TRAM1
TRAPPC12 TRAPPC14 TRAPPC2L TRAPPC3 TRAPPC4 TRAPPC8 TRIAP1 TRIB2 TRIM13 TRIM2 TRIM22 TRIM28 TRIM33 TRIM44 TRIM51 TRIM63 TRIM7 TRIM8 TRIOBP TRIP12 TRIP6 TRIR TRMT61A TRPT1 TRPV6
TRUB1 TSC1 TSC22D1 TSC22D3 TSC22D4 TSEN15 TSEN34 TSG101 TSKU TSLIG3A TSN TSNAX TSPAN13 TSPAN14 TSPAN15 TSPAN3 TSPAN6 TSPAN8 TSPYL1 TSPYL2 TSPYL4 TSPYL5 TSSK3 TTBK1 TTC14
TTC19 TTC23 TTC3 TTN TTYH1 TTYH2 TUBA1A TUBA4A TUBB TUBB4A TUBB6 TUFM TUSC2 TWF2 TWIST1 TXN TXN2 TXNDC11 TXNDC15 TXNDC17 TXNIP TXNL1 TXNL4A TXNL4B TXNRD1
TYK2 TYRO3 TYROBP TYW5 U2AF1 U2AF2 UAP1 UBA1 UBA2 UBA52 UBA6 UBAP1 UBAP2 UBAP2L UBB UBC UBE2A UBE2B UBE2C UBE2D2 UBE2D3 UBE2E1 UBE2E2 UBE2E3 UBE2F
UBE2G1 UBE2I UBE2L3 UBE2L6 UBE2O UBE2Q1 UBE2Q2 UBE2S UBE2V1 UBE2V2 UBE2Z UBE3A UBE3D UBE4A UBL3 UBL4A UBL5 UBQLN1 UBQLN2 UBR1 UBR3 UBXN11 UBXN4 UCHL1 UCMA
UCP2 UFC1 UFD1 UFM1 UFSP2 UGP2 UGT8 UHMK1 UNC119 UNC13A UNC13C UNC45A UNC50 UNC80 UPF3A UPK3B UQCC2 UQCR10 UQCR11 UQCRB UQCRC1 UQCRC2 UQCRFS1 UQCRH UQCRQ
URM1 UROD UROS USB1 USO1 USP11 USP14 USP22 USP33 USP34 USP4 USP46 USP47 USP48 USP5 USP7 USP9X USPL1 UTP14C UTP23 UTP6 UXS1 UXT VAMP2 VAMP3
VAMP4 VAMP7 VAMP8 VAPB VBP1 VCL VCP VDAC1 VDAC2 VDAC3 VEZF1 VGLL4 VIM VIRMA VKORC1 VMP1 VOPP1 VPS26A VPS26B VPS28 VPS36 VPS37C VPS39 VPS4A VPS51
VPS52 VPS72 VSIG4 VTI1A VTI1B VWA1 VWF WAC WARS1 WASF2 WASF3 WASHC2A WASHC3 WASHC4 WBP1L WBP2 WDFY1 WDR1 WDR13 WDR17 WDR26 WDR45 WDR45B WDR55 WDR6
WDR7 WDR77 WDR82 WDR83 WDR83OS WFS1 WIPF1 WIPF2 WIPI2 WLS WNK1 WNK2 WNK4 WNT10B WNT3A WSB1 WSB2 WTAP WWC2 WWP1 XAGE2 XKR8 XPC XPNPEP1 XPNPEP3
XPO1 XPO5 XPO6 XPO7 XRCC1 XRCC5 XRCC6 YARS1 YBX1 YBX3 YEATS2 YIPF2 YIPF6 YJU2B YLPM1 YME1L1 YPEL1 YPEL5 YS003 YTHDC1 YTHDF1 YWHAB YWHAE YWHAH YWHAQ
YWHAZ YY1 YY1AP1 ZBED1 ZBED10P ZBTB16 ZBTB18 ZBTB20 ZBTB22 ZBTB38 ZBTB4 ZBTB44 ZBTB9 ZC2HC1A ZC3H11A ZC3H15 ZC3H4 ZC3H6 ZC3H7A ZCCHC24 ZCCHC9 ZCRB1 ZDBF2 ZDHHC19 ZDHHC5
ZDHHC6 ZDHHC7 ZDHHC8 ZEB2 ZFAND2B ZFAND3 ZFAND4 ZFAND5 ZFAND6 ZFC3H1 ZFP36 ZFP36L1 ZFP36L2 ZFP69 ZFR ZFYVE16 ZGRF1 ZHX2 ZIC1 ZIC2 ZIM3 ZMAT2 ZMAT3 ZMIZ1 ZMIZ2
ZMPSTE24 ZMYM3 ZMYM6 ZMYND11 ZMYND8 ZNF146 ZNF148 ZNF181 ZNF189 ZNF207 ZNF212 ZNF219 ZNF230 ZNF236 ZNF24 ZNF28 ZNF30 ZNF300 ZNF32 ZNF326 ZNF331 ZNF354C ZNF385A ZNF385B ZNF410
ZNF419 ZNF428 ZNF444 ZNF462 ZNF485 ZNF511 ZNF521 ZNF526 ZNF532 ZNF546 ZNF554 ZNF563 ZNF565 ZNF574 ZNF579 ZNF581 ZNF594 ZNF595 ZNF605 ZNF607 ZNF609 ZNF624 ZNF629 ZNF641 ZNF669
ZNF670 ZNF680 ZNF687 ZNF692 ZNF704 ZNF706 ZNF721 ZNF75A ZNF75D ZNF76 ZNF768 ZNF786 ZNF791 ZNF813 ZNF816 ZNF823 ZNF83 ZNF91 ZNFX1 ZNG1F ZNHIT1 ZNRF2 ZNRF4 ZRANB1 ZRANB2
ZSCAN18 ZSCAN22 ZSCAN29 ZSWIM5 ZUP1 ZYG11A ZYX

Set: Olfactory_bulb
